# TG(22:1(13Z)/24:1(15Z)/22:4(7Z,10Z,13Z,16Z))

Organism: Homo sapiens
Source: Harmonizome dataset HMDB Metabolites of Enzymes
Set type: metabolite
Association: protein-metabolite associations by manual literature curation
Measurement: association by literature curation

Genes (34):
LIPE, DGAT2, CD36, PLB1, APOE, DGAT1, PNLIP, PNPLA3, LIPC, P4HB, APOA1, LIPG, PNPLA4, LPL, APOB, PNLIPRP2, CEL, APOC3, MTTP, APOA4, MOGAT3, MGLL, CPT1B, CES1, CPT1A,
LIPF, CETP, CPT2, SLC27A1, MOGAT2, APOA5, MOGAT1, PNLIPRP1, LIPA

Link: http://www.hmdb.ca/metabolites/HMDB51654
